Organism: Homo sapiens
Source: DSigDB
Evidence: PubChem bioassay activity

Targets (3):
- PPARG (peroxisome proliferator activated receptor gamma): Ratio Potency (uM) 23.0141 uM
- ESR1 (estrogen receptor 1): Potency 0.266 uM; Potency 3.7902 uM; Ratio Potency (uM) 6.99684 uM
- AR (androgen receptor): Potency 26.6032 uM

Compound: alclofenac
